# inner SZ in midlateral temporal cortex

Organism: Homo sapiens
Source: Harmonizome dataset Allen Brain Atlas Prenatal Human Brain Tissue Gene Expression Profiles
Set type: tissue
Association: gene-tissue associations by differential expression of gene across tissues
Measurement: gene expression by microarray

High expression (1641):
ZNRF4 DEFB118 EVI5L DDX59 GALR3 SACK1E TREM1 RTL1 ZCCHC4 PAFAH2 WASHC2A SPEM1 KRTAP12-2 SNX29 PTCD2 BCORL1 KRT14 TLX2 USH2A ANKRD18DP IFNAR1 ZNF701 ZMPSTE24 FLJ13224 ZNF695
ZNF614 PATZ1 ZC3H4 FAAP24 PDE7A TLR10 GPHB5 TAS2R5 TNRC6B DDX10P2 SASS6 INTS4P2 OR6B3 CYP4F12 LINC02913 C1orf185 WDR75 RUFY4 ZNF486 DMC1 OR2H2 GSTCD APTX FAM86C2P SMR3B
GORAB ZNF549 XIAP SETD7 CCDC141 TAS2R31 DDX19A KRTAP9-4 FRYL YIPF6 NPAT CORO1C WASL IRF1 ZNF420 LRRC10 SNX15 OR5AP2 QSER1 PRR14L NKX3-2 OR2K2 LOC100129478 H2AC1 ZNF217
BRPF3 EPB41L5 TRIM66 CHD9 WDR72 OR5T3 TAS2R43 PCDHB16 LOC401131 CNBD1 PRR27 FNIP1 SMNDC1 NEK3 TERT EIF5AL1 ZBP1 LONP2 LOC100268168 OR4C45 ZNF24 BCL2L1 FIRRE CTDP1 TPP2
LOC100130691 PAPOLG BAALC-AS2 CPN1 KBTBD13 CCDC15 TP53INP2 RFWD3 MASTL OR4X2 OR6N2 RASA1 XRCC4 RHO IL36RN SPINK4 OTOF LOC100130071 SUPV3L1 UBE3B TECTB USP13 ARID3C GPR137C SLCO4C1
OR8U1 ZNF229 FFAR4 C9 SLC4A5 KNL1 MSL2 ZCCHC10 H4C4 KANK2 PREX2 TTTY21 PPBP OR8I2 MFSD2B LRP8 ZNF426 CSNK1D UBR5 PRDX1 GABRP TP53TG5 LOC388248 HNRNPCL1 ANKRD40CL
CPAP LOC646050 PPHLN1 IFT80 PLA2G2C ACTL6A TNRC6A ZNF175 KRABD5 RFFL TEX55 ROCK1 AK3 SETD6 ZNF705A SLC28A3 ZNF610 CEACAM19 HMGB3P22 WARS2 PPP1R17 GAL3ST2 AGO3 ITGA10 ADGRE2
METTL4 RSRC2 WDFY1 OR5AC2 PPBPP2 YY2 SYNRG OR51F1 SF3A3 NXNL2 UBAC1 FAM217A LINC00307 GPR82 CCDC152 ITPRIP NHLRC2 FIP1L1 CTRL CAND1 IGSF11 RC3H2 DEFB107B CAGE1 IL25
NRAP TMEM140 GZMK RO60 PMS2P9 MINDY2 MAB21L2 OR56B1 TBX19 KRTAP10-11 RPL34-DT SPATA7 KIAA1958 ZNF530 KLHL24 RNASE9 HOXD11 LOC284825 FOXP4 KRTAP4-5 DMRTB1 ZNF137P MROH6 ZNF445 CPT1A
P2RX2 NLRP8 XPC FRG2 SMARCD2 LSM12 GK2 SPANXN4 ZNF578 ZNF654 ZNF616 C8orf74 LOC653653 MAB21L4 GAS2 F3 KRTAP10-6 AFG2B CCL15 WDFY3 KDM8 PPM1G ZSCAN10 LINC01548 DSG1
AFM SMAD2 LOC100286895 LOC93622 MIR663AHG CCSAP THUMPD1 PLVAP WBP2NL BATF2 ARIH1 LOC728100 HNF1A BRAF TNS4 CNR1 ACP4 LAPTM4A HACE1 OR52B4 ZFP41 CDX4 PHF13 ATP11B IQCF5
PPP1R15B PCDHGC3 SERPINB13 IFNG TCF21 OR1A2 KHDC4 BRDT GAFA3 SYCE1 RBP3 ZNF705D DSPP OR2Z1 PI3 CA12 ZNF385B SUCLA2 NCKAP1 CLK1 NME8 TAS2R8 ZNF846 ZNF280D PON1
DNAJC3-DT PPP4R2 OR13F1 CEP152 DEFB103B HAO2 RASGRP1 S100G FOXD4L3 ARID2 H4C2 LINC01559 KRTAP10-9 LINC01249 LOC100130987 EIF1AY RBM41 C18orf15 LEFTY2 VENTXP1 PHF6 ERC2-IT1 DTD2 ALOX12 ZNF674
ICOS KCNQ1DN BAGE4 SLAMF8 TTC14 ARFIP1 SLC34A2 TMEM278 LOC100289060 SERPINB2 HTR3D ZFP37 ACTL7B LOC100132240 ARSH TTC16 ZNF189 ZNF840P ZNF195 TSBP1 MAML3 OR2AE1 MAGEC1 ACR BMF
PTPN22 KDM7A MED13 TAF4B LINC02915 TRIM4 TPT1P13 ASMT LINC00687 ADM5 ZNF688 KRTAP10-8 C1RL ZNF670 FMR1 POLA1 PSMG2 CLEC12A ARRDC3 CAPN11 NYNRIN RNF19A OXTR F2 IER3IP1
GNRHR2 TOPBP1 DNTTIP2 ZKSCAN2 RNF34 OR51G2 ATPSCKMT ADNP VPREB1 BTBD18 ZNF625 LINC00474 OPN1LW ADAM29 TANK RPF2 SLAMF1 SPAG9 CCL22 LIMS2 C9orf153 OR2AG1 LEKR1 TSC22D2 OSBP
FBXO34 DAAM2 ILF2 SEPTIN4 MYL10 ZBTB14 LCE3B S1PR4 TRIM33 BIVM PARP10 MTHFSD PPFIA1 ZMYM2 KRTAP5-6 HERPUD2 FBXO10 ANXA2R RAB41 SEPTIN9 NEK9 FAM133B SUMO4 MKLN1 SIM2
SLC9B1P1 CBY2 KCNAB3 ITGA1 AFG3L1P TRIP12 LRRC52 CEP135 ARHGEF15 NHSL3 SSTR5 OR2C1 LINGO4 SPRTN CLPX LRRC58 NUTM2F NHLRC4 NKAIN3 USP30-AS1 TMEM97 SPHK2 TMF1 SPANXN2 TARP
CD5 PIM3 TREML2 ZNF273 ERVV-1 NLRP5 OR2L8 ENPP7 ZDHHC19 KLK2 DDX20 OGA KRTAP20-1 DPY19L1 RANBP6 CENATAC RNPEPL1 SUZ12 DARS2 MYH6 SORBS2 HCCAT5 ZNF287 DGAT2L6 KRTAP9-2
ATAD2 LTN1 ZAN HTATSF1 ZBTB10 OR5D16 ZXDC FOXD4 ARID4B NATD1 FRG1BP ACSM6 STAG1 CCDC185 KRTAP22-1 VCPIP1 ELAVL2 CHD7 TIA1 LOC644762 CEP350 SLC39A11 TMPRSS4 SIGLEC1 IL36A
SMAD9 LOC90246 LOC100128416 TNFRSF10D ZRANB1 KCNH7 PARP11 UBE2T GOLGA6C ZNF155 PRKX HYMAI ERG FBXO11 TTK HUNK CD3G ZNF83 LCOR NOX1 ZNF230 ARID5A ZFX FCRL1 C10orf71
TRIM15 ZNF367 ATRX PLAC8 PNISR CCR3 ZSWIM9 LYPD4 SENP6 HOXD9 CCNG2 MYT1 CHDH ARMS2 CPO ATP6V1G3 COL6A5 PNPLA8 PRSS21 LINC00957 ATP8B2 OPN3 CD101 C1orf226 RASGRP4
CAVIN4 OR14C36 PGLYRP2 POC5 IGFBPL1 PHAF1 PF4V1 BTBD19 CPNE3 TMEM217 GLIDR METTL14 GTPBP8 CALD1 GFI1B CLCNKB KICS2 ELF2 SLC6A19 ATP10B MMP13 GRAMD1B LOC341378 ZNF812P SMARCC1
C2CD5 CNTRL TMEM185B MSI1 GPR151 GGNBP2 FAM110C HADHA ZNF436 PGAP1 SRRM4 HMGB1P16 HSD17B11 IGF2BP2 PLEKHG7 TREML1 TWSG1 C17orf107 UBXN4 PKN2 PDE7B MIB1 KRTAP5-9 MYL11 ZFYVE16
SLC35A2 CRYAA FAABTP TXNDC2 LOC100288560 WIPF3 BRWD1 MED20 TP53BP2 HDIP1 SPOPL ATAD2B CIP2A KRTAP25-1 MRPL42P5 STC2 SPINT3 MYH1 RIF1 CUL4A TAOK1 SFTPB PARGP1 KMO F8
NUTM1 RNFT1 PHIP SSTR2 STAM2 SPO11 RHPN2 OVCH1 LIMS1 USP8 GMCL2 OR51G1 LOC646870 LINC00470 PCDHGC4 SLC37A3 CBR4 DDX6 SRRM1 IQGAP3 FAM234A PF4 GTF3C1 TAF7L ZNF606
PREX1 GABRQ GABPB1 ZNF107 BAZ2B E2F7 LILRA4 GTF3C3 EFCAB3 AGR3 HNRNPU ZNF266 ZNF615 ZNF283 ARID3A TAF1 TEX36-AS1 ZSWIM1 SP7 FIMP1 DKFZP434A062 AP4E1 SRSF1 AIRE PNN
CD19 NAT2 TARS3 OPN5 LRRC43 OGT WBP4 GRAP DMXL2 TMEM109 EDRF1 C4BPA ZNF431 CEP83-DT CEP192 ZNF766 LMTK2 MARK2 ZNF280B ANKHD1 ROBO2 MAD2L1 ZNF79 MYMK SPINK8
C1GALT1C1 PKP1 LCE4A TCEANC2 TLX3 TULP3 KLRG1 FOXK2 LIFR RIPPLY1 RPEL1 ZNF702P CELSR1 FFAR1 KRTAP1-3 ZNF197 CYB5R4 H1-8 CCL5 ZNF660 ZFY KRTAP9-8 ZBTB33 BAZ1A KRT78
RASGEF1B CELA2B TPTE2P6 LOC442572 GJA8 GBP7 GPR152 NXF5 FBXO43 MYSM1 ZNF649 USF3 ZNF181 IFT74 PHF20L1 TMEM132B PARP16 STX16 NMUR1 PRSS53 DENND4C HOXC4 KRTAP20-2 FLJ20712 EIF2AK3
EML6 PIP5K1P1 MYPN UBE2S FLJ20518 SHPK ZMAT1 TRDN RGS18 DBR1 CELA2A NF1 CNN2 FGF21 CXCR1 PTHLH MTF2 OR7E5P KIF5B SLCO5A1 MSL1 PTPN6 CD2AP LINC00294 EPG5
VWDE CBR3 FBN2 H3C13 TMEM14EP WHR1B OR13J1 LOC100287015 OR4A47 AASS CDC42EP3 OR2F1 TFAP2E DOCK11 DCDC1 TMEM273 MALAT1 SNAP23 SUCO WDR81 SIGMAR1 RCOR1 DELE1 ZNF799 PHF3
FATE1 ZNF845 DMRTA1 SYCP2 DTNB LLGL1 HYAL1 RPS27L WHAMM CHD1L PCGF6 MIS18BP1 HSPA4 ZDHHC15 APOO ABCE1 ZNF485 PYROXD2 H3C12 FAM120A MELK TMEM158 SCML1 LIMD1 SLC45A2
GOLGA8O SLC22A10 DCPH1 C18orf54 MUC17 TCAIM RBPJL LOC339059 MYO1G ZNF93 GLYATL1P4 DDX17 TRAPPC13 TCF7L1 KLRK1 KRTAP6-3 RSF1 TP53INP1 CNFN ECT2 H3Y1 KRTAP19-1 POMP ZNF12 SDK2
MIDN RASGRP3 DGKK TMEM200C SMCR8 PDCD4 SLC2A5 IL37 HPD CREB1 HOXA9 FBXL3 PAG1 ARHGEF10 KATNBL1 CD3D MBD3L3 SPIRE1 GUSBP3 ADH1A LOC643387 ANP32E MIR99AHG CHRNG SIRPB2
BLM ELOVL2 MARCKS OXR1 RBP2 CYTL1 SINHCAF VSIG10L GGTLC2 PPP2R1B DRC12 KDM6A GNAI3 SLC18A2 PSIP1 MED23 ARMC5 SOS2 IGHMBP2 LOC100288788 BCOR PGGT1B GNG5 UBTD2 SETBP1
GOLGA8A JUND CASKIN2 SMG1P7 SCAF8 NKTR RUNX3 FOXR2 ZNF581 ZNF292 TMIGD2 ICOSLG RNA28S5 SLC33A1 GSAP CEP44 RAPGEF3 HTR6 ATF1 LRCOL1 REG1B STARD9 AQP8 LOC649305 IL16
GUCY2GP OR1D2 CDK19 HMGB3P1 DDX60L GBP4 H3-4 ADAM22 PIK3CA MIS12 AMOTL1 JCHAIN ZNF286A GPAM H2AC12 NSL1 SF1 ZBTB44 SAT1 TPPP2 SELP GMPS ZBED2 COL22A1 UNC5D
WNT5A TTC31 ADCY10 APOL1 ZNF442 HSDL2 ACOX2 PLA2R1 H2AC19 KCNMB1 PCDHB12 MNX1 ASCL5 ITPRID2 GSTA5 IL5 TMIGD1 RHOH ZNF211 EAPP SENP2 ANKRD10 NXF2 CAMSAP1 AMN
NPFFR1 DAPP1 CLEC2A OR5A1 CACUL1 OR6M1 KMT5A TBXT NR2E1 ADGRF1 ICE2 RHOBTB3 CDC14A IL12RB1 WDHD1 HEPACAM2 ENAH UGGT2 ZNF136 LPCAT1 ALG14 KATNAL1 GPANK1 ATP6V1G1 E2F3
CERS4 PDZRN3 POTEA SGO1 KRT17P5 C12orf56 ZNF638 DENND6A PLAG1 ZNF451 PIWIL2 OR11A1 DEFB132 PRY2 PCNP DDX60 H2BC18 NUP58 CT45A1 SI C4orf36 CEP57L1 RPS9 LOC400099 G6PC2
OR2M3 DLEU2 PPP1R12B COPB2 PYGO2 SLC25A43 APOLD1 CASC3 EIF2AK2 FAM13A-AS1 PDZD8 UBE2DNL CYP2B6 LOC440570 CNTFR-AS1 PGK2 CYTH3 BBX MND1 ROBO1 FOXN3 PODN F2R LYPD6 GTF3C4
TMEM151B RALGAPA2 TENM4 HOXA7 DDX3X CSE1L ZNF664 ADGRL4 PRPF18 IAPP TIFA CSTA RFPL1 LY6G6E NUP155 CKS1B SYNPO MEGF10 MUC5AC NEIL3 CHMP5 FBXO8 UTF1 PHGR1 RASL12
SLC7A5 NEK7 KRTAP2-4 ZNF608 BCL2L13 C3orf38 CLSPN EIF4E SNTB2 TMX1 SIGLEC5 FAM114A1 EMX2 TAS2R60 PHF20 ZNF605 TMED4 MPZL2 LAT ITGAV HMGB3P24 HAPSTR1 SLC22A23 PRKD3 MAST4
PRIM2 NEUROD4 AVIL ZNF704 CASC15 WFDC11 DNAJB4 FERMT2 SLC22A7 WAS LOC729887 STK4 SPATA3 H3C2 SLC38A6 YIPF4 CCNL1 LINC03122 PIGM BLTP3B CENPW INE1 PRSS8 SMARCA5 GALNT6
LOC100131482 KIF19 NLGN3 CWF19L2 FHIT BRD7P3 NCAPG2 GZMB LOC644135 SPANXB1 XRN1 DDX50 EFR3B MYPOP ANKRD50 PRMT2IP HEMGN CENPE EZR PAK2 MBTPS1 NAP1L1 EDN1 ASAP1-IT1 BNIP2
LOC284837 CNOT7 TFAMP1 EXD2 PRSS36 RPL13AP17 BPTF OR56A5 PRSS48 GPER1 ARL5B E2F2 NRG1 HNF4A LINC00661 SLC39A10 WDR76 SOCS1 GPR20 SKIDA1 CCDC88C DLG5 LRRC9 MCL1 CD99P1
PANK2 TMED6 MED12L CD2 TRIP4 MTBP TSPAN10 PPP4R1 STXBP4 EPSTI1 RALGAPA1 USP47 MAP3K7 KLHL7 CYS1 ADCY7 ACER2 PRND RANBP2 ANKRD20A7P TESK2 SYT8 LINC01341 PIAS1 BRD9
ANKRD52 OR10H3 KIAA1586 OR2T2 MCCC2 TIMM29 P2RY11 H3C10 GRIN2D CXCL13 PC RCOR3 SMC3 GLYATL3 TMPRSS9 PPIG SAXO6 IL10RB CENPC ASB3 KLHL23 TCIM SCARB2 LOC100132977 STARD7-AS1
NRG4 LOC643630 CCL21 ASB16-AS1 RAD18 LOC340085 ZMYM5 CNOT8 C2CD3 GTF2IP1 ZNF678 TSN FANCD2 ATOSA BPNT1 MMRN2 LOC124685 ZNF267 ZNF71 ADAM20 UBE3A LOC650157 OR10AD1 CCDC144A MIR924HG
KDM5B PCMTD1 CFAP58 FMN1 CCL24 FAM178B ZNF135 OR8H1 TM4SF18 NOS1 ZNF322P1 BCORP1 MON2 STXBP6 CHM FGD2 KBTBD3 DMRTA2 ERCC6L2 APPBP2 RNASEH2A SELPLG PPCDC LOC728819 COIL
NHERF2 PAX5 SNX5 CD52 SIT1 TTC32 NKX2-6 CPEB3 AQP6 KRTAP21-1 ZNF70 SKA2 LINC00907 DCHS2 CLDN8 CCR9 CTNND1 AKT3 DCAF12 COL11A1 BMPR1A PAXBP1 SPMIP3 COX4I2 CLCN2
CCNA2 LCN1 TCEAL9 TMPRSS11E ZNF707 USP48 FZD7 CHRDL1 PPIL4 DCLRE1A GPIHBP1 FSTL3 ZNF334 LOC730268 DIAPH2 AZI2 ARHGAP42 SLC10A7 EOMES TGM2 BIRC2 CD96 LOC100132644 VBP1 GDF5
OTOP2 GUCY1B2 SLC4A1 CFAP161 KLHL28 ZNF253 YTHDF3 TMED7 OXLD1 DHX15 AK7 RUMY4 PNRC2 UNC5B MAP3K11 IFITM5 PRRC1 CDC7 LHFPL5 PPM1B COL4A5 VIRMA CACNA2D4 FCRL5 PRSS58
RAB27A POLQ PTPN12 E2F6 GOLIM4 CYP2B7P CPA3 GLMN IGF2BP1 LINC01002 ZPBP2 INSIG2 ACTL8 SLC52A1 TRMT10A GRK7 HNRNPDL RBM18 FOXM1 HCN2 ZNF525 PXT1 ZBTB46 ANKRD20A5P ZNF572
GK3 TAAR5 OSTCP2 RCN2 ZNF626 FAM114A2 LY6G6D ACOT6 FAM3D PTPRCAP SPACA6 OR6K3 MLEC LURAP1L MRPL42 PRELP EIF3E ARPC1A CD34 MRPL46 LZIC ADA2 ALDH1A2 CNTLN ZNF75A
H4C1 YTHDC2 TTC23 ADAM7 TMBIM1 TMEM121B ZSCAN12P1 BAG5 ROR1 CECR2 AKR1D1 NBPF22P HAUS6 HSPD1 GEN1 SDHC MMADHC LINC00900 BUB1 LZTS1 AFF1 LANCL1 SNRNP27 DNASE1L2 MTMR11
YOD1 ESF1 HINT2 CCL28 SP4 KRTAP5-3 ITGA2B RAB12 GCG KCNQ1 MRS2 LCE1A SEPTIN11 RBBP6 TRRAP NECTIN4 CKS1BP6 MYH13 TNFAIP3 KMT2D EPHA3 KBTBD2 RNF44 ZNF28 HDAC2
CXXC5 MYBPC3 TBX10 MIPOL1 ADAM6 CCDC93 GNG11 MRPL33 PCM1 DENND5B ZNF697 ENOX2 FNDC3A CEACAM7 MARCHF8 GGN OR4D11 CIAO2A GJC3 CAPN2 METTL15 TGIF2LY DEFB4A PDCL3P4 RGPD4
C9orf57 NONO HMGB3P30 NADSYN1 CC2D2A STON1-GTF2A1L PPM1A IDI2 PRF1 ABCC13 ZBTB7C-AS2 ABHD4 ST7-OT3 PLCL1 SGCG LUC7L3 CBFA2T2 RASA4CP BCL2L14 RGSL1 PRPF39 KIF26B RGPD8 PHF10 CEP20
PALLD GMFB ANKRD26 ZNF677 RBBP8NL STX2 TSPAN18 UGT2A1 EPHA5 TMBIM4 RRM1 TICAM2 FANCM UPK3A CYP2A13 DPM1 METTL6 ADAMTSL4-AS1 PPIL3 SVIP ZNF460 SFTPA1 RAB9A ZNF843 RABGEF1
ZNF366 RHBDL1 RMI1 MFNG PAPOLA CRIPT HMSD HELLS NSFP1 LEPROT ERGIC2 SUMF1 GCA TMEM150A H3C1 GOLPH3L SETX AMOT ADORA2B PENK ITGB1 MGC70870 SLC17A9 NANOS2 EXOC5
IFI44 CLCA1 ISX LINC00174 TRIM24 UMODL1 NEK1 TAF13 RNASEL ZDHHC21 MED14 CRB1 CCDC14 TMEM242 TSPAN11 MARK1 ZBTB41 N4BP1 SCML2 C7orf33 PANK1 IFNA4 SNRPE CD200R1 SOX21
HOXB6 ZNF321P ZNF407 INF2 BEND3P3 CAPN5 DOT1L SPATA45 INHA CHRNA3 ARHGEF6 CNGA3 LOC642929 RNF207 TRPA1 ADH5 CYP1A2 RICTOR SERTAD4 OR52K2 CARF SLC17A4 MRPL50 PRIMPOL SPEN
PNPLA1 MS4A14 PLAT SRBD1 TSSK3 ULBP1 USP37 GRPEL2 LOC401777 CDC27 LRTM3 HUS1 WSB1 MXI1 VSIG10 MGAT1 UVSSA HSDL2-AS1 LINC02909 LOC441728 SPATA31H1 ZNF425 OR51S1 PCDHGA9 NOS3
ANKRD20A11P VWF SBK2 FGD4 KRTAP4-4 FGF3 LINC00668 CEP76 CASP5 RBBP8 PLBD2 PDCD6 IGDCC3 LRG1 TMEM135 EIF4ENIF1
